# negative regulation of maintenance of mitotic sister chromatid cohesion, telomeric

Organism: Gallus gallus
Source: Gene Ontology annotations
Aspect: biological process
Evidence codes: IEA electronic annotation

Any process that stops, prevents or reduces the frequency, rate or extent of maintenance of mitotic sister chromatid cohesion, telomeric.

Genes annotated directly (2):
- TNKS (tankyrase): involved in, IEA
- ATRX (ATRX, chromatin remodeler): involved in, IEA

Identifier: GO:1904908
Synonyms: down regulation of maintenance of mitotic sister chromatid cohesion, telomeric; down regulation of maintenance of mitotic sister chromatin cohesion at telomere; down regulation of maintenance of sister chromatin cohesion at telomere at mitosis; down regulation of maintenance of telomeric mitotic sister chromatin cohesion; down-regulation of maintenance of mitotic sister chromatid cohesion, telomeric; down-regulation of maintenance of mitotic sister chromatin cohesion at telomere
Parent terms: is a negative regulation of maintenance of mitotic sister chromatid cohesion; is a regulation of maintenance of mitotic sister chromatid cohesion, telomeric
Regulates: negatively regulates maintenance of mitotic sister chromatid cohesion, telomeric
